GO term: growth hormone receptor binding
Species: Danio rerio
Database: Gene Ontology annotations
Description: Binding to a growth hormone receptor.
Identifier: GO:0005131
Parent terms: is a cytokine receptor binding; is a hormone receptor binding
Aspect: molecular function
Evidence codes: IBA biological aspect of ancestor; IEA electronic annotation

Genes annotated directly (3):
- jak1 (Janus kinase 1): enables, IBA
- jak3 (Janus kinase 3 (a protein tyrosine kinase, leukocyte)): enables, IBA; IEA
- tyk2 (tyrosine kinase 2): enables, IEA
